Cancer cells, Pancreas
Mus musculus, singleCellBase

Papers: Cellular heterogeneity during Mouse pancreatic ductal adenocarcinoma progression at single-cell resolution
Tissue: Pancreas

Markers, PMID 31335328 (2):
- Krt18 (keratin 18)
- Sox9 (SRY (sex determining region Y)-box 9)
